Compound: mecamylamine
Species: Homo sapiens
Database: Probes & Drugs

Targets (21):
- CHRNA1 (cholinergic receptor nicotinic alpha 1 subunit): blocker; biochemical pActivity 5.42
- CHRNA10 (cholinergic receptor nicotinic alpha 10 subunit): cellular pActivity 6.7
- CHRNA2 (cholinergic receptor nicotinic alpha 2 subunit): biochemical pActivity 5.15
- CHRNA3 (cholinergic receptor nicotinic alpha 3 subunit): negative allosteric modulator; biochemical pActivity 5.66; cellular pActivity 5.92; drug target
- CHRNA4 (cholinergic receptor nicotinic alpha 4 subunit): cellular pActivity 6.22
- CHRNA5 (cholinergic receptor nicotinic alpha 5 subunit): cellular pActivity 6.7
- CHRNA6 (cholinergic receptor nicotinic alpha 6 subunit): cellular pActivity 6.7
- CHRNA7 (cholinergic receptor nicotinic alpha 7 subunit): blocker, antagonist; biochemical pActivity 4.91; cellular pActivity 5.75
- CHRNA9 (cholinergic receptor nicotinic alpha 9 subunit): cellular pActivity 6.7
- CHRNB1 (cholinergic receptor nicotinic beta 1 subunit): cellular pActivity 4.52
- CHRNB2 (cholinergic receptor nicotinic beta 2 subunit): biochemical pActivity 6.55
- CHRNB3 (cholinergic receptor nicotinic beta 3 subunit): cellular pActivity 6.7
- CHRNB4 (cholinergic receptor nicotinic beta 4 subunit): biochemical pActivity 5.15
- CHRND (cholinergic receptor nicotinic delta subunit): cellular pActivity 4.52
- CHRNE (cholinergic receptor nicotinic epsilon subunit): cellular pActivity 4.52
- CHRNG (cholinergic receptor nicotinic gamma subunit): cellular pActivity 4.52
- CYP3A4 (cytochrome P450 family 3 subfamily A member 4): biochemical pActivity 4.6
- LMNA (lamin A/C): biochemical pActivity 4.95
- NFKB1 (nuclear factor kappa B subunit 1): biochemical pActivity 5.5
- PKM (pyruvate kinase M1/2): biochemical pActivity 8.0
- THPO (thrombopoietin): biochemical pActivity 5.0
